Structure: corpus luteum
Species: Mus musculus
Database: Alliance of Genome Resources curated wild-type expression
Identifier: EMAPA:29886
Parent terms: part of ovary
Aspect: anatomical structure

Genes expressed here (54):
- Camta1 (calmodulin binding transcription activator 1): (TS28, RNA in situ) PMID:19539053
- Ilf2 (interleukin enhancer binding factor 2): (TS28, RNA in situ) PMID:11804788
- Lclat1 (lysocardiolipin acyltransferase 1): (TS28, RNA in situ) PMID:20503378
- Adh1 (alcohol dehydrogenase 1 (class I)): (TS28, RNA in situ) PMID:8892527
- Dnmt1 (DNA methyltransferase 1): (TS28, RNA in situ) PMID:9794235
- Ctnna1 (catenin alpha 1): (TS28, immunohistochemistry) PMID:8821035
- Zfp69 (zinc finger protein 69): (TS28, RNA in situ) PMID:19539053
- Foxl2 (forkhead box L2): (TS28, immunohistochemistry) PMID:14684983
- Ccm2 (cerebral cavernous malformation 2): (TS28, immunohistochemistry) PMID:26386873
- Jup (junction plakoglobin): (TS28, immunohistochemistry) PMID:8821035
- Rras2 (RAS oncogene related 2): (TS28, knock-in reporter) PMID:22535521
- Inhba (inhibin beta-A): (TS28, immunohistochemistry) PMID:17071781
- B4galt2 (UDP-Gal:betaGlcNAc beta 1,4- galactosyltransferase, polypeptide 2): (TS28, RNA in situ) PMID:19539053
- Inhbb (inhibin beta-B): (TS28, immunohistochemistry) PMID:17071781
- Elavl2 (ELAV like RNA binding protein 2): (TS28, RNA in situ) PMID:19539053
- Cenpu (centromere protein U): (TS28, RNA in situ) PMID:23724000
- Sparc (secreted acidic cysteine rich glycoprotein): (TS28, RNA in situ) PMID:2440898
- Gata4 (GATA binding protein 4): (TS28, RNA in situ) PMID:9231805
- Limk2 (LIM domain kinase 2): (TS28, immunohistochemistry) PMID:16399995
- Adh7 (alcohol dehydrogenase 7 (class IV), mu or sigma polypeptide): (TS28, RNA in situ) PMID:8892527
- Brd2 (bromodomain containing 2): (TS28, RNA in situ) PMID:9811568
- Bbs7 (Bardet-Biedl syndrome 7): (TS28, RNA in situ) PMID:19539053
- Pde2a (phosphodiesterase 2A, cGMP-stimulated): (TS28, immunohistochemistry) PMID:19506089
- Pkd2 (polycystin 2, transient receptor potential cation channel): (TS28, immunohistochemistry) PMID:10409293
- Col6a1 (collagen, type VI, alpha 1): (TS28, RNA in situ); (TS28, RNA in situ) PMID:17452023
- Timp4 (tissue inhibitor of metalloproteinase 4): (TS28, RNA in situ) PMID:12151094
- Inha (inhibin alpha): (TS28, immunohistochemistry) PMID:17071781
- Gata6 (GATA binding protein 6): (TS28, RNA in situ) PMID:9231805
- Hsd17b7 (hydroxysteroid (17-beta) dehydrogenase 7): (TS28, RNA in situ) PMID:10650959; (TS28, immunohistochemistry) PMID:18669642
- Tdg (thymine DNA glycosylase): (TS28, RNA in situ) PMID:9794235
- Crim1 (cysteine rich transmembrane BMP regulator 1): (TS28, knock-in reporter) PMID:17106887
- Smarca1 (SNF2 related chromatin remodeling ATPase 1): (TS28, RNA in situ) PMID:11359880
- Prdm4 (PR domain containing 4): (TS28, RNA in situ) PMID:23918801
- Casp3 (caspase 3): (TS28, immunohistochemistry) PMID:23769843
- Lmo4 (LIM domain only 4): (TS28, immunohistochemistry) PMID:15805422
- Slc1a4 (solute carrier family 1 (glutamate/neutral amino acid transporter), member 4): (TS28, immunohistochemistry) PMID:15631009
- Stc1 (stanniocalcin 1): (TS28, immunohistochemistry) PMID:9794484
- Ncoa4 (nuclear receptor coactivator 4): (TS28, immunohistochemistry) PMID:20354146
- Lbx2 (ladybird homeobox 2): (TS28, RNA in situ) PMID:20820887
- Vegfa (vascular endothelial growth factor A): (TS28, knock-in reporter) PMID:10433823
- Unc5c (unc-5 netrin receptor C): (TS28, RNA in situ) PMID:19539053
- Rab23 (RAB23, member RAS oncogene family): (TS28, RNA in situ) PMID:19539053
- Egfl7 (EGF-like domain 7): (TS28, RNA in situ) PMID:18556249
- Psap (prosaposin): (TS28, RNA in situ) PMID:7992842
- Smarca5 (SNF2 related chromatin remodeling ATPase 5): (TS28, RNA in situ) PMID:11359880
- Wsb2 (WD repeat and SOCS box-containing 2): (TS28, RNA in situ) PMID:17504919
- Ilf3 (interleukin enhancer binding factor 3): (TS28, RNA in situ) PMID:11804788
- Amfr (autocrine motility factor receptor): (TS28, RNA in situ) PMID:19539053
- Lrrc17 (leucine rich repeat containing 17): (TS28, RNA in situ) PMID:19539053
- Tspo (translocator protein): (TS28, immunohistochemistry) PMID:24040265
- Ctnnb1 (catenin beta 1): (TS28, immunohistochemistry) PMID:8821035
- Lipg (lipase G, endothelial type): (TS28, RNA in situ) PMID:15576837; (TS28, RNA in situ) PMID:10318835
- Pdcd10 (programmed cell death 10): (TS28, immunohistochemistry) PMID:26386873
- Aurka (aurora kinase A): (TS28, RNA in situ) PMID:9205101
